# positive regulation of defense response

Organism: Mus musculus
Source: Gene Ontology annotations
Aspect: biological process
Further genes annotated only to more specific terms: 551
Evidence codes: IEA electronic annotation

Any process that activates or increases the frequency, rate or extent of a defense response.

Genes annotated directly: involved in, IEA (4):
Mif, Nfkbiz, Nlrp10, Tnf

Identifier: GO:0031349
Synonyms: up regulation of defense response; up-regulation of defense response; upregulation of defense response
Parent terms: is a regulation of defense response; is a positive regulation of response to stimulus
Regulates: positively regulates defense response
Child terms with annotated genes: positive regulation of antimicrobial humoral response (7); positive regulation of cellular defense response (1); positive regulation of innate immune response (396); positive regulation of inflammatory response (177); positive regulation of defense response to bacterium (15); positive regulation of xenophagy (12); positive regulation of behavioral fear response (11)
